GO term: putrescine transmembrane transporter activity
Species: Bos taurus
Database: Gene Ontology annotations
Description: Enables the transfer of putrescine from one side of a membrane to the other. Putrescine is 1,4-diaminobutane, the polyamine formed by decarboxylation of ornithine and the metabolic precursor of spermidine and spermine.
Identifier: GO:0015489
Parent terms: is a polyamine transmembrane transporter activity
Child terms with annotated genes: ABC-type putrescine transporter activity (1)
Aspect: molecular function
Evidence codes: IEA electronic annotation; ISS sequence or structural similarity

Genes annotated directly (3):
- SLC22A1 (solute carrier family 22 member 1): enables, ISS; IEA
- SLC47A1 (solute carrier family 47 member 1): enables, IEA
- SLC22A2 (solute carrier family 22 member 2): enables, IEA

Further genes annotated to more specific terms (1):
ATP13A3
